SLC2A4RG (SLC2A4 regulator)
Homo sapiens, ChEA3 tissue library, skin

Content: genes co-expressed with the factor in samples of this tissue

Co-expressed genes (300):
PPDPF PPP1R14B YDJC B4GALT2 NSMF MZT2B RPS6KA4 RPS2P5 ADISSP RNF126 IRAK1 TRAF7 MRPL12 PRR7 SLC25A39 CTDNEP1 TMUB1 PRELID1 EMD INO80E GTPBP6 MZT2A FPGS PTGES2 NUBP2
HSF1 CCNO C19orf33 NELFB MRPL4 BAD FASTK GNB2 TSPAN17 RPS28P7 DYNC2I2 RALY PEX10 SUMO3 BAX ISOC2 TRABD WIZ MLST8 RPS6KB2 ABHD16B TMEM141 CHLSN PRR22 ATP5F1D
HRAS ZNHIT2 FBXL6 APH1A DDN ZNF787 CCDC124 CIZ1 ARRDC1 TSR3 SRM ARL6IP4 HOMER3 DGKZ PTPA ZNF205 KLF16 PUSL1 R3HDM4 RP11-408P14.1 TSSK6 COPE CDK16 TMEM250 MAF1
RPS16 POLD2 ELK1 TMEM238 SF3A2 ZMYND19 ECI1 URM1 DOHH DCXR SGTA ZNF219 GUK1 SDF2L1 RNF167 SSNA1 IMPDH1 TCEA2 KCTD17 MRPS34 NICOL1 PPP1R16A ADRM1 TSSC4 DUS3L
CSNK1G2 TNFRSF6B ATAD3A GFER AKT1S1 SLC25A10 MANBAL CTB-60B18.23 RELL2 ZNF777 GPX1 FAM174C SCAND1 STUB1 RPL28 STK16 TUSC2 BTBD2 ECSIT HSPBP1 RASSF7 MRGBP SENP3 CTU2 EPN1
SSBP4 FAU ZNF653 CLMB TRMT61A ZNF358 ZNF865 FKBP8 RHOT2 ATG4D BBLN RBM42 METTL26 C1orf122 ACD PRSS21 TMEM129 RPS21 NDUFAF8 BAK1 NT5C UBE2J2 CHMP1A METRN ZBTB45
TGM4 PKMYT1 CCNQ WDR18 ARHGDIA JTB TSEN34 RAB5IF WASH7P H2AX SORBS3 METTL27 PFN1 IZUMO4 SZRD1 TBL3 SDHAF1 NFKBIL1 PPP1R35 ESRRA CDC42EP1 RHOD TLE5 EMC6 PDAP1
UBE2M SLC25A1 CDH24 ZNF598 TRIP6 SYT8 AC016700.6 MAZ LSM7 RABL6 GTF2H4 TPD52L2 NOC4L TMEM259 KATNB1 SNAPC2 EFHD2 SHKBP1 TSEN54 SIGMAR1 DDA1 RPLP1 ADAT3 STX10 RPUSD1
MLF2 GPR137 RAB1B PIN1 VSTM2L MRPL41 MAP2K2 TNFSF9 GSK3A CHCHD10 MYBL2 E2F4 ENTR1 RAB5C RPS19BP1 DDT YKT6 C11orf68 ZNF524 NUDT8 NPM3 DGCR6L CPA2 POLDIP2 ELMO3
KLC2 ZDHHC1 SERINC2 MRPL38 MED24 STARD3 ZNF296 TADA3 EI24 INO80B-WBP1 PLCD3 NDOR1 FAAP100 DCAF15 SHARPIN UBALD1 SERPINF2 STK11 TELO2 RPL27A STX5 TOMM40 SLC35A4 SLC52A2 MIB2
RBCK1 MRPS2 DUS1L ARF5 PACSIN3 JMJD8 SLX9 MRPL37 TRIR BORCS8-MEF2B RPS12 POMGNT1 RELA RPL29 U2AF2 USP21 DDX49 ZDHHC12 TAF10 RPLP0 SSH3 MT1E PRPF19 LRFN4 GPAA1
TNFRSF12A AKT1 PIK3R2 SART1 LMAN2 SCAF1 SLC25A6 XRCC3 PAQR4 MBD3 CCDC61 SYCE1L LRRC73 PGLS TNIP2 RTEL1-TNFRSF6B MRPL11 TMED9 SIRT6 ST6GALNAC6 SLC38A5 NLE1 AAMP MPDU1 POLR2E
